# positive regulation of bone mineralization

Organism: Danio rerio
Source: Gene Ontology annotations
Aspect: biological process
Evidence codes: IMP mutant phenotype; ISS sequence or structural similarity

Any process that activates or increases the frequency, rate or extent of bone mineralization.

Genes annotated directly (2):
- atraid (all-trans retinoic acid induced differentiation factor): involved in, ISS
- clec11a (C-type lectin domain containing 11A): acts upstream of or within, IMP PMID:33053358

Identifier: GO:0030501
Synonyms: up regulation of bone mineralization; up-regulation of bone mineralization; upregulation of bone mineralization
Parent terms: is a regulation of bone mineralization; is a positive regulation of ossification; is a positive regulation of biomineral tissue development
Regulates: positively regulates bone mineralization
